Organism: Drosophila melanogaster
Source: Alliance of Genome Resources disease annotations
Evidence codes: IEA electronic annotation

Associated genes (2):
- vkg (viking): implicated via orthology, IEA based on COL4A1 (Hsa)
- Col4a1 (Collagen type IV alpha 1): implicated via orthology, IEA based on COL4A1 (Hsa)

Disease: retinal arterial tortuosity
An artery disease characterized by pronounced tortuosity of second- and third-order retinal arteries with normal first-order arteries and venous system that has material basis in heterozygous mutation in the COL4A1 gene on chromosome 13q34.
Identifier: DOID:0111547
Synonyms: RATOR; retinal arteriolar tortuosity; RETINAL HEMORRHAGE WITH VASCULAR TORTUOSITY; tortuosity of retinal arteries
Parent terms: is a autosomal dominant disease; is a artery disease; is a retinal disease; is a Retinal Hemorrhage; is a Vascular Malformations
